MIRTAZAPINE
Homo sapiens, Harmonizome dataset DGIdb Drug Targets 2026

A tetracyclic antidepressant that has formula C17H19N3. (Chemical Entities of Biological Interest Ontology, CHEBI_6950)

Link: https://dgidb.org/results?searchType=drug&searchTerms=MIRTAZAPINE
Set type: drug
Association: protein-drug associations by data aggregation and curation
Measurement: association by data aggregation

Genes (16):
GAL, SH2B1, RABEP1, TPH2, LEP, HTR3A, ADRA2A, SLC2A4, HTR2C, ADRA2B, HTR2A, ADRA2C, HTR1A, CYP2C9, CYP2C19, CYP2D6
